Organism: Macaca mulatta
Source: Gene Ontology annotations
Aspect: biological process
Evidence codes: IEA electronic annotation

Genes annotated directly (1):
- GBF1 (golgi brefeldin A resistant guanine nucleotide exchange factor 1): involved in, IEA

Further genes annotated to more specific terms (118):
APP, NBN, CORO1A, GATA3, TREM2, F2RL1, DLL1, RORA, TAOK3, LOC711329, LOC694631, CD180, SEMA4A, CD1C, PSEN1, SPN, VAMP8, LOC710568, SANBR, IL2, FCER1G, MTOR, GAPT, TNF, POU2AF1,
IFNB1, IFNA13, DOCK2, FCER1A, EXOSC3, CDH17, IFI35, TCIM, LOC710487, ADAM10, LOC709755, LCP1, CD40LG, LOC106995851, CD19, SLC18A2, SNAP23, STXBP3, ST3GAL1, DNASE1L3, LBP, MDK, PCYT1A, HAVCR2, LFNG,
IFNG, SYK, TYROBP, CRACR2A, STX11, SLAMF6, IFNK, PLXNA1, IRF8, TBX21, CCL3, STAT4, ICAM1, GPR183, PLCG2, FCGR3, VAMP7, NOTCH2, IFNA10, IL6, SLAMF1, SBNO2, IL10, MYB, BATF,
NR4A3, IL33, KMT2A, NMI, SCN11A, CD244, DYSF, MRGPRX2, TMEM98, CD74, PYCARD, IL21, MFNG, SEMA6D, GRP, ENPP3, TNFSF18, RAB44, NXPE3, ANXA3, GNAQ, ITGAL, GRN, KARS1, ENTPD7,
PDGFRA, CLNK, PTK2B, DOCK10, LOC710751, GNAI1, DNASE1, IL40, CX3CR1, RAB26, IRF4, EOMES, KIT, SPI1, STXBP2, PHF14, MEN1, LILRB1

GO term: cell activation involved in immune response
A change in the morphology or behavior of a cell resulting from exposure to an activating factor such as a cellular or soluble ligand, leading to the initiation or perpetuation of an immune response.
Identifier: GO:0002263
Parent terms: is a cell activation; is a immune effector process; part of immune response
Child terms with annotated genes: endothelial cell activation involved in immune response (1); astrocyte activation involved in immune response (3); leukocyte activation involved in immune response (115)
